Disease: thoracic aortic aneurysm
Species: Xenopus laevis
Database: Alliance of Genome Resources disease annotations
Description: An aortic aneurysm that is located in the thoracic aorta.
Identifier: DOID:14004
Synonyms: thoracic aortic aneurysm and aortic dissection; THORACIC AORTIC ANEURYSM OR DISSECTION; Thoracic Aortic Aneurysms; Thoracic Aortic Aneurysms and Aortic Dissections; Thoracic Aortic Aneurysms and Dissections; thoracoabdominal aortic aneurysm
Parent terms: is a aortic aneurysm
Child terms with annotated genes: Loeys-Dietz syndrome 2 (2); Loeys-Dietz syndrome 1 (2)
Evidence codes: IEA electronic annotation

Associated genes (39):
- mmp1.S (matrix metallopeptidase 1 S homeolog): marker via orthology, IEA based on MMP1 (Hsa)
- acta2.S (actin alpha 2, smooth muscle S homeolog): implicated via orthology, IEA based on ACTA2 (Hsa)
- col1a1.L (collagen, type I, alpha 1 L homeolog): marker via orthology, IEA based on COL1A1 (Hsa)
- timp3.S (TIMP metallopeptidase inhibitor 3 S homeolog): marker via orthology, IEA based on TIMP3 (Hsa)
- lox.L (lysyl oxidase L homeolog): implicated via orthology, IEA based on LOX (Hsa)
- mylkl.L (myosin light chain kinase like L homeolog): implicated via orthology, IEA based on MYLK (Hsa)
- thsd4.L (thrombospondin type 1 domain containing 4 L homeolog): implicated via orthology, IEA based on THSD4 (Hsa)
- foxe3.L (forkhead box E3 L homeolog): implicated via orthology, IEA based on FOXE3 (Hsa)
- col6a3.L (collagen type VI alpha 3 chain L homeolog): marker via orthology, IEA based on COL6A3 (Hsa)
- thsd4.S (thrombospondin type 1 domain containing 4 S homeolog): implicated via orthology, IEA based on THSD4 (Hsa)
- cxcr3.S (C-X-C motif chemokine receptor 3 S homeolog): marker via orthology, IEA based on CXCR3 (Hsa)
- serpine1.L (serpin peptidase inhibitor, clade E (nexin, plasminogen activator inhibitor type 1), member 1 L homeolog): marker via orthology, IEA based on SERPINE1 (Hsa)
- mylk.L (myosin light chain kinase L homeolog): implicated via orthology, IEA based on MYLK (Hsa)
- cxcl9.S (C-X-C motif chemokine ligand 9 S homeolog): marker via orthology, IEA based on CXCL9 (Hsa)
- myh11.S (myosin heavy chain 11 S homeolog): implicated via orthology, IEA based on MYH11 (Hsa)
- mmp14.L (matrix metallopeptidase 14 L homeolog): marker via orthology, IEA based on MMP14 (Hsa)
- mmp9.2.L (matrix metallopeptidase 9 gene 2 L homeolog): implicated via orthology, IEA based on MMP9 (Hsa)
- mmp8.L (matrix metallopeptidase 8 L homeolog): marker via orthology, IEA based on MMP8 (Hsa)
- mmp1.L (matrix metallopeptidase 1 L homeolog): marker via orthology, IEA based on MMP1 (Hsa)
- mmp9.2.S (matrix metallopeptidase 9 gene 2 S homeolog): implicated via orthology, IEA based on MMP9 (Hsa)
- timp3.L (TIMP metallopeptidase inhibitor 3 L homeolog): marker via orthology, IEA based on TIMP3 (Hsa)
- col6a3.S (collagen type VI alpha 3 chain S homeolog): marker via orthology, IEA based on COL6A3 (Hsa)
- flna.L (filamin A L homeolog): marker via orthology, IEA based on FLNA (Hsa)
- myh11.L (myosin heavy chain 11 L homeolog): implicated via orthology, IEA based on MYH11 (Hsa)
- flna.S (filamin A S homeolog): marker via orthology, IEA based on FLNA (Hsa)
- col1a1.S (collagen, type I, alpha 1 S homeolog): marker via orthology, IEA based on COL1A1 (Hsa)
- mmp14.S (matrix metallopeptidase 14 S homeolog): marker via orthology, IEA based on MMP14 (Hsa)
- mmp9.S (matrix metallopeptidase 9 gene 1 S homeolog): implicated via orthology, IEA based on MMP9 (Hsa)
- timp2.S (TIMP metallopeptidase inhibitor 2 S homeolog): marker via orthology, IEA based on TIMP2 (Hsa)
- foxe3.S (forkhead box E3 S homeolog): implicated via orthology, IEA based on FOXE3 (Hsa)
- serpine1.S (serpin peptidase inhibitor, clade E (nexin, plasminogen activator inhibitor type 1), member 1 S homeolog): marker via orthology, IEA based on SERPINE1 (Hsa)
- acta2.L (actin alpha 2, smooth muscle L homeolog): implicated via orthology, IEA based on ACTA2 (Hsa)
- cxcl10.L (C-X-C motif chemokine ligand 10 L homeolog): marker via orthology, IEA based on CXCL10 (Hsa)
- timp2.L (TIMP metallopeptidase inhibitor 2 L homeolog): marker via orthology, IEA based on TIMP2 (Hsa)
- cxcr3.L (C-X-C motif chemokine receptor 3 L homeolog): marker via orthology, IEA based on CXCR3 (Hsa)
- mylk.S (myosin light chain kinase S homeolog): implicated via orthology, IEA based on MYLK (Hsa)
- mmp8.S (matrix metallopeptidase 8 S homeolog): marker via orthology, IEA based on MMP8 (Hsa)
- cxcl10.S (C-X-C motif chemokine ligand 10 S homeolog): marker via orthology, IEA based on CXCL10 (Hsa)
- lox.S (lysyl oxidase S homeolog): implicated via orthology, IEA based on LOX (Hsa)

Further genes annotated to more specific terms (4):
- tgfbr1.L (transforming growth factor beta receptor I L homeolog)
- tgfbr1.S (transforming growth factor beta receptor I S homeolog)
- tgfbr2.L (transforming growth factor beta receptor 2 L homeolog)
- tgfbr2.S (transforming growth factor beta receptor 2 S homeolog)
